GO term: L-leucine:2-oxoglutarate transaminase activity
Species: Canis lupus familiaris
Database: Gene Ontology annotations
Description: Catalysis of the reaction:L-leucine + 2-oxoglutarate = 4-methyl-2-oxopentanoate + L-glutamate.
Identifier: GO:0052654
Synonyms: L-leucine aminotransferase activity; L-leucine-2-oxoglutarate transaminase activity
Parent terms: is a branched-chain-amino-acid:2-oxoglutarate transaminase activity
Aspect: molecular function
Evidence codes: IBA biological aspect of ancestor; IEA electronic annotation

Genes annotated directly (1):
- BCAT2 (branched chain amino acid transaminase 2): enables, IBA; IEA
